Organism: Homo sapiens
Source: Harmonizome dataset GeneRIF Biological Term Annotations
Set type: biological term
Association: gene-biological term associations from literature-supported statements describing functions of genes
Measurement: association by literature curation

Genes (18):
- MBD1 (methyl-CpG binding domain protein 1)
- MIRLET7B (microRNA let-7b)
- MAGEA1 (MAGE family member A1)
- MECP2 (methyl-CpG binding protein 2)
- MAGEA2 (MAGE family member A2)
- MAGEA5P (MAGE family member A5, pseudogene)
- BIRC5 (baculoviral IAP repeat containing 5)
- CTCFL (CCCTC-binding factor like)
- BAX (BCL2 associated X, apoptosis regulator)
- MAGEA12 (MAGE family member A12)
- CTAG1B (cancer/testis antigen 1B)
- SPA17 (sperm autoantigenic protein 17)
- MAGEA6 (MAGE family member A6)
- MAGEA10 (MAGE family member A10)
- MAGEA3 (MAGE family member A3)
- MIR34A (microRNA 34a)
- MAGEA4 (MAGE family member A4)
- MBD2 (methyl-CpG binding domain protein 2)

Gene list: magea
